gefitinib pharmacodynamics pathway
Rattus norvegicus, Rat Genome Database Pathway Ontology annotations

The pathway of gefitinib-target interactions and of the biochemical or physiological responses to drug. Gefitinib is the first selective inhibitor of EGFR whose mutations within the tyrosine kinase domain have been associated with hyperactive epidermal growth factor signaling in non-small cell lung cancers. Genetic variations can cause differences in the response of the organism to the drug.

Identifier: PW:0000871
Parent terms: is a gefitinib drug pathway
Evidence codes: ISO sequence orthology

Genes annotated directly (1):
- Egfr (epidermal growth factor receptor): ISO from SMPDB; ISO PMID:19733976
